Gene set: prostanoid
Species: Homo sapiens
Database: Harmonizome dataset GeneRIF Biological Term Annotations
Set type: biological term
Association: gene-biological term associations from literature-supported statements describing functions of genes
Measurement: association by literature curation

Genes (33):
DNMT3A, PTGS2, PTGDR2, ESR1, VEGFA, PTGDR, IL1B, ABCC4, ESR2, ADCY4, CCL11, PTGER3, AKT1, CXCL8, IL6, CCL2, PGF, GHSR, EGF, ADORA2B, PTGER4, PTGS1, TBXA2R, CRP, PTEN,
PTGER2, GNAS, NFKB1, PTGIR, PTGES, MMP3, ADCY2, PROC
